GO term: negative regulation of blood pressure
Species: Gallus gallus
Database: Gene Ontology annotations
Description: Any process in which the force of blood traveling through the circulatory system is decreased.
Identifier: GO:0045776
Synonyms: down regulation of blood pressure; down-regulation of blood pressure; downregulation of blood pressure
Parent terms: is a regulation of blood pressure
Child terms with annotated genes: negative regulation of systemic arterial blood pressure (6)
Aspect: biological process
Evidence codes: IBA biological aspect of ancestor; IEA electronic annotation

Genes annotated directly (5):
- NOS2 (nitric oxide synthase 2): involved in, IBA
- ADIPOQ (adiponectin, C1Q and collagen domain containing): involved in, IEA
- RNLS (renalase, FAD-dependent amine oxidase): involved in, IEA
- SCPEP1 (serine carboxypeptidase 1): involved in, IEA
- NOS1 (nitric oxide synthase 1): involved in, IBA

Further genes annotated to more specific terms (6):
- NPPA (natriuretic peptide A)
- AGTR2 (angiotensin II receptor type 2)
- BMPR2 (bone morphogenetic protein receptor type 2)
- GPR37L1 (G protein-coupled receptor 37 like 1)
- ADRB1 (adrenoceptor beta 1)
- A0A8V0YDX3
